# developmental and epileptic encephalopathy 97

Organism: Xenopus tropicalis
Source: Alliance of Genome Resources disease annotations
Evidence codes: IEA electronic annotation

A developmental and epileptic encephalopathy characterized by onset of seizures in the first months of life that has material basis in heterozygous mutation in the CELF2 gene on chromosome 10p14.

Associated genes (1):
- celf2 (CUGBP, Elav-like family member 2): implicated via orthology, IEA based on CELF2 (Hsa)

Identifier: DOID:0070383
Synonyms: DEE97; early infantile epileptic encephalopathy 97
Parent terms: is a autosomal dominant disease; is a developmental and epileptic encephalopathy
